Disease: cochlear disease
Species: Drosophila melanogaster
Database: Alliance of Genome Resources disease annotations
Description: Pathological processes of the snail-like structure (COCHLEA) of the inner ear (LABYRINTH) which can involve its nervous tissue, blood vessels, or fluid (ENDOLYMPH).
Identifier: DOID:5463
Synonyms: cochlear diseases
Parent terms: is a inner ear disease
Evidence codes: IEA electronic annotation

Associated genes (2):
- Prestin (prestin): implicated via orthology, IEA based on SLC26A4 (Hsa)
- VGlut (Vesicular glutamate transporter): marker via orthology, IEA based on Slc17a8 (Rno)
